Disease: ileus
Species: Caenorhabditis elegans
Database: Alliance of Genome Resources disease annotations
Description: A condition caused by the lack of intestinal PERISTALSIS or INTESTINAL MOTILITY without any mechanical obstruction. This interference of the flow of INTESTINAL CONTENTS often leads to INTESTINAL OBSTRUCTION. Ileus may be classified into postoperative, inflammatory, metabolic, neurogenic, and drug-induced.
Identifier: DOID:8440
Synonyms: ileus of intestine
Parent terms: is a intestinal obstruction
Child terms with annotated genes: intestinal pseudo-obstruction (11)
Evidence codes: IEA electronic annotation

Associated genes (13):
- gcy-20 (Receptor-type guanylate cyclase gcy-20): implicated via orthology, IEA based on GUCY2C (Hsa)
- ver-4 (Tyrosine-protein kinase receptor ver-4): marker via orthology, IEA based on Kit (Rno)
- gcy-22 (Receptor-type guanylate cyclase gcy-22): implicated via orthology, IEA based on GUCY2C (Hsa)
- K03B8.6 (uncharacterized protein): marker via orthology, IEA based on Mmp9 (Rno)
- snf-6 (Sodium-dependent acetylcholine transporter): implicated via orthology, IEA based on SLC6A14 (Hsa)
- zmp-3 (Matrix metalloproteinase-C): marker via orthology, IEA based on Mmp9 (Rno)
- gcy-1 (Receptor-type guanylate cyclase gcy-1): implicated via orthology, IEA based on GUCY2C (Hsa)
- gcy-2 (pseudo): implicated via orthology, IEA based on GUCY2C (Hsa)
- ver-3 (Tyrosine-protein kinase receptor ver-3): marker via orthology, IEA based on Kit (Rno)
- zmp-2 (Matrix metalloproteinase-B): marker via orthology, IEA based on Mmp9 (Rno)
- ver-1 (Protein ver-1): marker via orthology, IEA based on Kit (Rno)
- gcy-3 (Guanylate cyclase;Receptor-type guanylate cyclase gcy-3): implicated via orthology, IEA based on GUCY2C (Hsa)
- gcy-14 (Receptor-type guanylate cyclase gcy-14): implicated via orthology, IEA based on GUCY2C (Hsa)

Further genes annotated to more specific terms (11):
- ceh-63 (Homeobox protein ceh-63)
- daf-18 (Phosphatidylinositol 3,4,5-trisphosphate 3-phosphatase and dual-specificity protein phosphatase daf-18)
- fln-1 (Calponin-homology (CH) domain-containing protein;FiLamiN (actin binding protein) homolog)
- gar-3 (Muscarinic acetylcholine receptor gar-3)
- let-23 (Receptor tyrosine-protein kinase let-23;receptor protein-tyrosine kinase)
- mlc-4 (Myosin regulatory light chain)
- nmy-1 (Myosin-11)
- nmy-2 (Myosin-11)
- npp-19 (Nucleoporin NUP35)
- rnr-2 (Ribonucleoside-diphosphate reductase small chain)
- tmd-2 (Tropomodulin)
